regulation of apoptotic process
Homo sapiens, Harmonizome dataset GO Biological Process Annotations 2025

Any process that modulates the occurrence or rate of cell death by apoptotic process. (Gene Ontology, GO_0042981)

Link: http://amigo.geneontology.org/amigo/term/GO:0042981
Set type: biological process
Association: gene-biological process associations from curated gene annotations
Measurement: association by literature curation

Genes (705):
SFRP4, ING4, HSPA1B, TOMM70, NFKB1, TFRC, ERBB2, PPIF, CITED2, HPN, ARMC10, HMGN5, PRDX5, PDCD10, MTOR, DDAH2, KNG1, TMEM196, CD40LG, RPS6KB1, RUVBL2, BIRC2, MORF4L1, BMP2, CIDEB,
PMAIP1, ZBP1, YEATS4, BARD1, NAA16, BIRC3, FAF1, GLYAT, SNCA, SLC27A4, HIGD1A, PRKAA2, VTCN1, PTMS, SMAD5, RICTOR, BAK1, BRAF, HRK, UFM1, MAP3K5, GLS2, ANKRD13C, AVEN, PRKAA1,
VCP, POU3F3, VHL, DCUN1D3, EGFR, HTRA1, NUPR1, TNFRSF6B, ALK, RPS3, PNMA1, HOXA5, FIGNL1, ARL6IP5, SIAH1, NAIP, RELA, VDAC1, PLK1, BFAR, BID, SYNGAP1, PIM2, ZBTB7A, ITPR1,
CIDEA, RRP1B, BCL2L10, SOD1, TRADD, STIL, SOX9, NLRP3, CCAR2, BCL2L12, CTSB, LTK, HSPA9, STK17B, GHRL, ERBB4, SAP18, NTRK1, COPS5, RPS6KA3, BIRC7, IL6ST, MAP3K20, CAPN3, USP17L5,
CTSD, USP17L2, WNT10B, GATA6, NOP53, ANO6, BCL6, CLN3, TENT5B, PLEKHN1, PTPN6, PRDM9, DAPK2, BCL3, ANP32B, TAF6, PKN2, ATF6, AXL, RPS6, TRIAP1, PRR5, PDPN, SPHK1, BCLAF1,
NAA38, FSTL1, PYCARD, DHRS2, CD28, NLRP2B, FADD, XBP1, PRDX3, IGFBP3, ATP13A2, CASP8, HMGB1, MAPK8IP3, ARHGEF7, CARD14, SEMA4D, LACRT, STK26, LEF1, IL7, ANP32A, CIDEC, IL2, PAX8,
PRPF38B, LAMTOR5, PKHD1, SMAD6, PTMA, JAK2, WNT5A, NKX2-6, DSG2, MTCH1, MAP3K11, RHOB, SGK1, BRD8, PARK7, WFS1, SOCS2, SHH, HNRNPK, STPG1, GPLD1, MEF2C, CASP2, PIK3R1, IRF5,
GRID2, FOXO1, UBB, FKBP8, GADD45B, FBXO10, BCL2L11, SIAH2, CTSH, NTSR1, PA2G4, EVI2B, RPS3A, HSP90AA1, FATE1, PINK1, USP42, COMP, HSPB2, ITGB1, BNIP1, FZD9, CDK11A, SRC, NEUROD1,
BCL2, CXCL10, SOX4, RIPK3, GDNF, NKX2-5, CLIP3, PAGE4, FOXL2, NUAK2, CRADD, MRE11, WNK3, HTRA4, TFAP2B, TCIM, RASSF2, CTNNBL1, BEX2, NF2, BAD, STK24, HDAC3, RIPK1, PLAUR,
SPRY2, USP17L12, BMP4, MADD, HYPK, UNC13B, ACER2, JAK3, NAA35, PRMT2, CCNL2, HIP1R, SOCS3, NOTCH2, PANO1, TSLP, MLLT11, MYC, ACIN1, CREB3L4, NME2, CCAR1, SPTLC1, TNFRSF10C, BIRC5,
GSK3B, LCMT1, HCK, ZNF830, CYP1B1, CBL, E2F1, TMBIM4, HSPB6, CTNNB1, RTN4, SHC1, VEGFA, PHLDA3, TSC22D1, USP17L24, SMPD1, OMA1, GCG, RUVBL1, NEURL1, ITCH, USP17L10, CASP9, PDCD2,
RNPS1, MAPK8, ANXA1, ERFE, FANK1, ANGPT4, PCSK9, DNAJA3, LOC102724652, NAA15, ARHGDIA, LRP8, BCL10, FLNA, DKK1, HTR2B, IFIT3, OSR1, USP17L11, BMF, RPL15, SON, IL6, API5, TNFRSF8,
BIRC6, MYDGF, NME1, FCMR, XIAP, CDKN2A, USP17L22, FASLG, HTATIP2, USP17L15, IGF1R, CSRNP3, USP17L3, SIX4, USP17L13, CFLAR, CREB1, ATF4, FFAR4, SPDEF, CD27, ANXA5, ANGPTL4, ASNS, MPO,
HAX1, USP36, NUGGC, FLCN, GZMA, PHIP, CDK1, TNFAIP8, GPER1, FOXO3, DDX20, HTRA2, LONP1, EGLN3, TMC8, BNIP3L, PRAP1, RBM5, NF1, STK4, MINDY4, MLST8, PNMA3, MTDH, TCTN3,
IFT57, NTF3, BNIP3, SPHK2, TGM2, RBM25, AIFM2, GRK5, AKT1, LATS1, GREM1, ARL6IP1, BCAR1, CD38, TNFSF18, HIP1, ERBB3, CRYAB, ASCL1, UXT, LGALS3, MOAP1, PTPRA, SMG9, SOS1,
ATM, USP17L20, DDX42, BAG3, CBX4, SOX8, TNF, USP17L1, TRRAP, PNMA5, PAX2, DUSP6, PTK2, SLC48A1, RPS6KA2, NAE1, GRM4, MTCH2, RPS6KA1, PAX7, MED12, ACTN1, TNFSF10, EGLN1, TBX3,
KLF11, IP6K2, PIDD1, PNMA2, PSMD10, AREL1, ACVR1C, SLK, KIF14, TOP2A, TFAP2A, GCLC, SQSTM1, RNASE3, SIGMAR1, BLID, C3orf38, ANG, RNF157, PROK2, BIK, TXNDC5, CERKL, DNM2, PIP5KL1,
EEF1E1, APIP, PHB1, TNFSF9, ANKRD1, IL10, MDM2, MGMT, RHBDD1, TMBIM6, APAF1, ANXA4, TP53, ANGPT1, PRDX2, USP17L19, EMILIN2, HSPA1A, RTKN, DIABLO, ACTN4, CCND2, WDR73, APEX1, ZFAND6,
ARAF, EMILIN1, ABL1, GADD45A, ANKLE2, FLT3, ERCC3, PRLR, PRELID1, TNFRSF10A, IAPP, NIBAN2, ARHGAP10, LGALS1, ATF5, ACTN3, SERPINB9, GOLPH3, CAAP1, MEAF6, USP17L17, POTEF, USP17L21, FOXE3, CALHM2,
BAX, CLEC5A, GADD45G, FOXA1, ADAMTSL4, PLK5, TFAP4, PROC, ECT2, MYO18A, BABAM2, OPN3, MCL1, SAV1, BAG4, TANK, VEGFB, IFIT2, TRIM35, IL4, PTK2B, HMGA2, C1QBP, DAPK3, PIM3,
SFRP1, UBE2Z, USP17L18, SFRP2, CTLA4, VPS72, TPT1, NUP62, TRIM24, DDX3X, USP17L8, TAF9, PHLDA1, LTF, PHB2, BCL2L2, IRF3, PRAME, PRR7, CDK11B, MBD4, DDRGK1, AKT1S1, MIEN1, DAB2,
ATG7, NPM1, RYBP, LRP2, IKZF3, HSPA5, CALR, MNDA, WNT1, MAGED1, IL2RB, UTP11, POU4F1, IL31RA, MBTD1, USP27X, LILRB1, UBD, DAB2IP, CASP6, GAS1, TNFRSF10B, PHLPP1, ING5, AIFM1,
DNAJA1, PSEN1, FRZB, CLU, TOX3, MELK, ACTL6A, HSPB1, USP17L4, F2R, ALPK2, IFI6, TNFRSF25, TAX1BP1, BCL2A1, MALT1, YWHAZ, SLIT2, KAT5, LATS2, MRGBP, STAT1, CIB1, MMP9, CITED1,
BNIP2, SLC6A4, HSP90B1, BRMS1L, TEK, PRKCI, PLSCR3, KRT18, EP400, ITGA6, SH3RF2, APBB1, GLO1, BOK, YME1L1, KHDC3L, MORF4L2, FAM162A, MAPKAP1, STK17A, FHL2, BIN1, SCX, SH3RF1, NOL3,
RSL1D1, THBS1, ARF4, GSTP1, TNFRSF12A, DYNAP, CD74, AHI1, PPT1, HSPD1, TRIM2, RACK1, WT1, PRKDC, DMAP1, CDK5, ATAD3A, TMIGD1, SIRT1, CX3CL1, EGLN2, REST, MAP3K10, BAG1, PDCD6,
ERCC5, RARG, FLT4, DAPK1, NSMF, SCIN, FAIM2, DSTYK, APP, AZU1, FXN, NLRC4, EPC1, QRICH1, CCNL1, PLK2, NCKAP1L, SUPV3L1, AGXT, TMEM14A, TJP1, EGR1, S100A9, FBXO11, CD44,
RNF144B, TAF9B, DAXX, IER3IP1, ANP32E, JUN, GATA1, TGFB3, PLK3, ACTN2, JMY, OLFM1, ING3, SCRIB, GRAMD4, PPIA, PPID, PRKN, ETS1, BCL2L1, RNF122, KLHL20, MAP4K4, HIGD2A, EGR3,
HS1BP3, DKKL1, TARDBP, ZNF622, HIPK3, FASN, CD3E, CRIPTO3, IGF1, ZNF16, CIAPIN1, KHDRBS1, NR1H4, USP17L7, DNAJC3, HDAC2, KCNMA1, FMN2, MAGEA4, PAWR, TNFRSF10D, IER3, TFPT, EPC2, PDCD5,
CEACAM5, ZNF268, SEPTIN4, GAS6, HDAC1
